Curated gene-disease associations, DisGeNET
Organism: Homo sapiens
Each line gives the genes, then the name.

IL2 -> Asthenia
PLAU, GSTT1, BSCL2 -> Asthenozoospermia
PTGER2, TBX21 -> Asthma, Nasal Polyps, And Aspirin Intolerance
IGKC -> Asymptomatic
IL10 -> Asymptomatic Inflammatory Prostatitis
ATM -> Ataxia Telangiectasia
PDHA1, PDHB -> Ataxia with Lactic Acidosis, Type I
TTPA, APOA1, APOB -> Ataxia with vitamin E deficiency
MARS2 -> Ataxia, Spastic, 3, Autosomal Recessive
ATM -> Ataxia-Telangiectasia Variant
MRE11 -> Ataxia-Telangiectasisa-Like Disorder 1
FLNB -> Atelosteogenesis Type 3
SLC26A2 -> Atelosteogenesis type 2
FLNB -> Atelosteogenesis, type 1
HOXA1 -> Athabaskan brainstem dysgenesis
DCLRE1C -> Athabaskan severe combined immunodeficiency
POMC -> Athetoid cerebral palsy
IL1RAPL1 -> Atkin syndrome
KCNQ1 -> Atrial Fibrillation, Familial, 3
KCNE2 -> Atrial Fibrillation, Familial, 4
NPPA -> Atrial Fibrillation, Familial, 6
KCNA5 -> Atrial Fibrillation, Familial, 7
MYH6 -> Atrial Septal Defect 3
TBX20 -> Atrial Septal Defect 4
ACTC1 -> Atrial Septal Defect 5
TLL1 -> Atrial Septal Defect 6
CITED2 -> Atrial Septal Defect Sinus Venosus
NKX2-5 -> Atrial Septal Defect with Atrioventricular Conduction Defects
PRKAR1A -> Atrial myxoma, familial
GATA4 -> Atrial septal defect 2
NPPA, SCN5A -> Atrial standstill
LMNA, GNAI2 -> Atrioventricular Block
GATA6, GATA4, GJA1 -> Atrioventricular Septal Defect
CRELD1 -> Atrioventricular Septal Defect, Partial, with Heterotaxy Syndrome
LRP1 -> Atrophoderma vermiculatum
AR -> Atrophy, Muscular, Spinobulbar
DRD4, S100B -> Attention Deficit and Disruptive Behavior Disorders
LYST -> Attenuated Chédiak-Higashi syndrome
IFNGR1 -> Atypical Mycobacteriosis, Familial
CYBB -> Atypical Mycobacteriosis, Familial, X-Linked 2
